# BCARD syndrome

Organism: Danio rerio
Source: Alliance of Genome Resources disease annotations
Evidence codes: IEA electronic annotation

A connective tissue disease characterized by bone abnormalities, including low bone mineral density, scoliosis, contractures of the fingers and other joints, prominent knees, and rare pathologic fractures; cataract and other ocular abnormalities, including high myopia, optically empty vitreous, and risk for retinal detachment; risk of arterial rupture due to vascular aneurysm or dissection; and sensorineural deafness that has material basis in homozygous or compound heterozygous mutation in the PLOD3 gene on chromosome 7q22.

Associated genes (1):
- plod3 (procollagen-lysine, 2-oxoglutarate 5-dioxygenase 3): implicated via orthology, IEA based on PLOD3 (Hsa)

Identifier: DOID:0061197
Synonyms: BCARD; BONE ABNORMALITIES, CATARACT, ARTERIAL RUPTURE, AND DEAFNESS; bone fragility with contractures, arterial rupture, and deafness; LH3 Deficiency; Lysyl Hydroxylase 3 Deficiency; PLOD3-RELATED CONDITION
Parent terms: is a autosomal recessive disease; is a connective tissue disease; is a Contracture; is a Spontaneous Rupture
